Organism: Schizosaccharomyces pombe
Source: Gene Ontology annotations
Aspect: biological process
Evidence codes: ISO sequence orthology

Genes annotated directly (1):
- pph3 (serine/threonine protein phosphatase): involved in, ISO

GO term: positive regulation of double-strand break repair via nonhomologous end joining
Any process that activates or increases the frequency, rate or extent of double-strand break repair via nonhomologous end joining.
Identifier: GO:2001034
Synonyms: positive regulation of NHEJ
Parent terms: is a positive regulation of double-strand break repair; is a regulation of double-strand break repair via nonhomologous end joining
Regulates: positively regulates double-strand break repair via nonhomologous end joining
